Organism: Mus musculus
Source: miEAA, miRTarBase mature

microRNAs (3):
mmu-miR-155-5p, mmu-miR-17-5p, mmu-miR-20a-5p

microRNA set: Osr1
